microRNA set: CTDP1
Species: Homo sapiens
Database: miEAA, miRTarBase mature

microRNAs (9):
- hsa-let-7a-5p
- hsa-let-7d-5p
- hsa-miR-193b-3p
- hsa-miR-3191-3p
- hsa-miR-335-5p
- hsa-miR-512-3p
- hsa-miR-6131
- hsa-miR-6784-5p
- hsa-miR-7152-3p
